Central Nervous System Sensitization
Homo sapiens, DisGeNET, all sources

UMLS: C2938905
Class: Disease or Syndrome

Score below 0.1, mostly text-mined (32):
- BDNF (brain derived neurotrophic factor)
- MAPK1 (mitogen-activated protein kinase 1)
- DLG4 (discs large MAGUK scaffold protein 4)
- EPHB2 (EPH receptor B2)
- GRIN2B (glutamate ionotropic receptor NMDA type subunit 2B)
- IL1B (interleukin 1 beta)
- CALCA (calcitonin related polypeptide alpha)
- CSF1 (colony stimulating factor 1)
- DNMT3A (DNA methyltransferase 3 alpha)
- S1PR1 (sphingosine-1-phosphate receptor 1)
- CXCR3 (C-X-C motif chemokine receptor 3)
- IL4 (interleukin 4)
- IL6 (interleukin 6)
- IL10 (interleukin 10)
- LIMK1 (LIM domain kinase 1)
- MMP2 (matrix metallopeptidase 2)
- P2RX4 (purinergic receptor P2X 4)
- PIK3CA (phosphatidylinositol-4,5-bisphosphate 3-kinase catalytic subunit alpha)
- PIK3CB (phosphatidylinositol-4,5-bisphosphate 3-kinase catalytic subunit beta)
- PIK3CD (phosphatidylinositol-4,5-bisphosphate 3-kinase catalytic subunit delta)
- PIK3CG (phosphatidylinositol-4,5-bisphosphate 3-kinase catalytic subunit gamma)
- PRKCG (protein kinase C gamma)
- CCL2 (C-C motif chemokine ligand 2)
- SLC6A4 (solute carrier family 6 member 4)
- STAT3 (signal transducer and activator of transcription 3)
- TNF (tumor necrosis factor)
- TRPV1 (transient receptor potential cation channel subfamily V member 1)
- CXCR4 (C-X-C motif chemokine receptor 4)
- RACK1 (receptor for activated C kinase 1)
- KCNIP3 (potassium voltage-gated channel interacting protein 3)
- ORAI1 (ORAI calcium release-activated calcium modulator 1)
- MIR200A (microRNA 200a)
